Organism: Homo sapiens
Source: Orphanet rare diseases and associated genes

Associated genes (1):
- SLC37A4 (solute carrier family 37 member 4): disease-causing germline mutation(s)

Disease: Glycogen storage disease due to glucose-6-phosphatase deficiency type Ib
Identifier: ORPHA:79259
Parent terms: is a Glycogen storage disease due to glucose-6-phosphatase deficiency; is a Rare inborn error of metabolism with inflammatory bowel disease; is a Syndrome with congenital neutropenia as a major feature
